Organism: Bos taurus
Source: Gene Ontology annotations
Aspect: molecular function
Evidence codes: IEA electronic annotation

Genes annotated directly (1):
- L3HYPDH: enables, IEA

GO term: trans-L-3-hydroxyproline dehydratase activity
Catalysis of the reaction: trans-L-3-hydroxyproline = 1-pyrroline-2-carboxylate + H2O + H+.
Identifier: GO:0050346
Parent terms: is a hydro-lyase activity
